Cell type: Hair cell, Basilar membrane
Species: Mus musculus
Database: CellMarker 2.0
Cell Ontology: CL:0000855
Papers: Effect of Growth Factor Supplementation on the Hair Cell Specific Markers of Cells Harvested from Basilar Membrane. The journal of international advanced otology 2015 (PMID 26223713)
Tissue: Basilar membrane
Condition: normal

Marker genes (2):
- Calretinin: experiment (PMID 26223713)
- Myosin VIIa: experiment (PMID 26223713)
